# Hyperlysinemia II or Saccharopinuria

Organism: Homo sapiens
Source: PathWhiz, Enrichment Map gene sets

Genes (13):
- DHTKD1 (dehydrogenase E1 and transketolase domain containing 1)
- GCDH (glutaryl-CoA dehydrogenase)
- ECHS1 (enoyl-CoA hydratase, short chain 1)
- AADAT (aminoadipate aminotransferase)
- PIPOX (pipecolic acid and sarcosine oxidase)
- SLC25A2 (solute carrier family 25 member 2)
- DLST (dihydrolipoamide S-succinyltransferase)
- DLD (dihydrolipoamide dehydrogenase)
- AASS (aminoadipate-semialdehyde synthase)
- HADH (hydroxyacyl-CoA dehydrogenase)
- ALDH7A1 (aldehyde dehydrogenase 7 family member A1)
- ACAT1 (acetyl-CoA acetyltransferase 1)
- SLC7A2 (solute carrier family 7 member 2)

Identifier: PW000504
